# muscle cell of A1-7 ventral acute muscle 1

Organism: Drosophila melanogaster
Source: FlyBase phenotype annotations (phenotypic class, or the anatomical structure affected)

Any muscle cell (FBbt:00005074) that is part of some A1-7 ventral acute muscle 1 (FBbt:00058425).

Genes whose perturbation gives this phenotype (2):
- slou (slouch): slou<286> PMID:10498687
- zip (zipper): zip<2> PMID:11784030

Further genes annotated to more specific terms (2):
- Ubx (Ultrabithorax)
- Dr (Drop)

Identifier: FBbt:00000595
Synonyms: A1-7 VA1 cell; A1-7 vs2 cell; muscle cell of A1-7 ventral superficial 2
Parent terms: is a A1-7 ventral acute muscle cell; is a muscle cell of ventral acute muscle 1; part of A1-7 ventral acute muscle 1
Child terms with annotated genes: muscle cell of abdominal 1 ventral acute muscle 1 (2); muscle cell of abdominal 2 ventral acute muscle 1 (2); muscle cell of abdominal 3 ventral acute muscle 1 (1); muscle cell of abdominal 4 ventral acute muscle 1 (1); muscle cell of abdominal 5 ventral acute muscle 1 (1); muscle cell of abdominal 6 ventral acute muscle 1 (1); muscle cell of abdominal 7 ventral acute muscle 1 (1)
